Organism: Homo sapiens
Source: miEAA, GO Annotations indirect mature

microRNAs (64):
hsa-miR-1207-5p, hsa-miR-122-3p, hsa-miR-1247-3p, hsa-miR-1250-3p, hsa-miR-127-5p, hsa-miR-1277-5p, hsa-miR-148b-3p, hsa-miR-153-5p, hsa-miR-155-5p, hsa-miR-15b-5p, hsa-miR-182-5p, hsa-miR-190a-3p, hsa-miR-192-5p, hsa-miR-193b-5p, hsa-miR-197-3p, hsa-miR-200b-3p, hsa-miR-21-5p, hsa-miR-215-5p, hsa-miR-23b-3p, hsa-miR-27b-3p, hsa-miR-31-5p, hsa-miR-3149, hsa-miR-3163, hsa-miR-335-3p, hsa-miR-34a-5p,
hsa-miR-375-3p, hsa-miR-410-3p, hsa-miR-411-5p, hsa-miR-4279, hsa-miR-4423-5p, hsa-miR-4514, hsa-miR-452-3p, hsa-miR-452-5p, hsa-miR-4692, hsa-miR-4716-5p, hsa-miR-4735-5p, hsa-miR-4740-3p, hsa-miR-4742-3p, hsa-miR-4763-3p, hsa-miR-4775, hsa-miR-483-3p, hsa-miR-487a-3p, hsa-miR-5011-5p, hsa-miR-590-3p, hsa-miR-629-5p, hsa-miR-638, hsa-miR-6501-5p, hsa-miR-6511b-5p, hsa-miR-6751-5p, hsa-miR-6752-5p,
hsa-miR-6803-5p, hsa-miR-6808-5p, hsa-miR-6811-5p, hsa-miR-6832-5p, hsa-miR-6835-5p, hsa-miR-6839-3p, hsa-miR-6841-3p, hsa-miR-6842-5p, hsa-miR-6893-5p, hsa-miR-7-5p, hsa-miR-7110-5p, hsa-miR-744-3p, hsa-miR-93-3p, hsa-miR-940

microRNA set: regulation of synaptic vesicle cycle (GO:0098693)
